GO term: negative regulation of potassium ion export across plasma membrane
Species: Saccharomyces cerevisiae S288C
Database: Gene Ontology annotations
Description: Any process that stops, prevents or reduces the frequency, rate or extent of potassium ion export across the plasma membrane.
Identifier: GO:1903765
Synonyms: down regulation of potassium ion export across plasma membrane; down-regulation of potassium ion export across plasma membrane; downregulation of potassium ion export across plasma membrane; inhibition of potassium ion export across plasma membrane
Parent terms: is a negative regulation of potassium ion transmembrane transport; is a regulation of potassium ion export across plasma membrane
Regulates: negatively regulates potassium ion export across plasma membrane
Aspect: biological process
Evidence codes: IDA direct assay; IMP mutant phenotype

Genes annotated directly (1):
- SAP155 (Sap155p): involved in, IDA PMID:15947196; IMP PMID:15947196
